Kinase: MEK1/MAP2K1
Species: Homo sapiens
Database: PTMsigDB
Category: kinase substrate sites curated by PhosphoSitePlus

Substrates and sites (11):
- GSK3B (glycogen synthase kinase 3 beta): Y216
- HSF1 (heat shock transcription factor 1): S326
- KRT8 (keratin 8): S74
- MACC1 (MET transcriptional regulator MACC1): Y793; Y673; Y695
- MAPK1 (mitogen-activated protein kinase 1): T185; Y187
- MAPK3 (mitogen-activated protein kinase 3): T207; Y210; T202; Y204
- PGR (progesterone receptor): S294
- RAF1 (Raf-1 proto-oncogene, serine/threonine kinase): S338
- TAL1 (TAL bHLH transcription factor 1, erythroid differentiation factor): S122
- TARDBP (TAR DNA binding protein): T153; Y155
- XRCC6 (X-ray repair cross complementing 6): S77; S78
